Bovine viral diarrhea virus 1-CP7: curated Gene Ontology annotations
Source: UniProt-GOA
Evidence codes: EXP inferred from experiment; IDA direct assay; IPI physical interaction; ISS sequence or structural similarity

host cell cytoplasm (cellular component, GO:0030430)
- Q96662 (Genome polyprotein): located in, ISS

virion membrane (cellular component, GO:0055036)
- Q96662: located in, ISS

protein binding (molecular function, GO:0005515)
- Q96662: enables, IPI with UniProtKB:P68103 PMID:11714969

ribonuclease T2 activity (molecular function, GO:0033897)
- Q96662: enables, EXP PMID:22579253; enables, IDA PMID:22579253
